long-chain fatty acid-CoA ligase activity
Saccharomyces cerevisiae S288C, Gene Ontology annotations

Catalysis of the reaction: a long-chain fatty acid + ATP + CoA = a long-chain fatty acyl-CoA + AMP + diphosphate. A long-chain fatty acid has an aliphatic tail containing 13 to 22 carbons.

Identifier: GO:0004467
Synonyms: long-chain acyl-CoA synthetase activity; long-chain-fatty-acid-CoA ligase activity; long-chain-fatty-acyl-CoA synthetase activity
Parent terms: is a fatty acid-CoA ligase activity
Aspect: molecular function
Evidence codes: IBA biological aspect of ancestor; IDA direct assay; IEA electronic annotation; IGI genetic interaction; IMP mutant phenotype; RCA reviewed computational analysis

Genes annotated directly (5):
- FAA1 (long-chain fatty acid-CoA ligase FAA1): enables, IGI with FAA4 PMID:11477098; IMP PMID:11477098; IGI with FAA4 PMID:22633490; IDA PMID:8206942; 3 more
- FAA2 (medium-chain fatty acid-CoA ligase FAA2): enables, IDA PMID:8206942; IEA; IBA; RCA (part of fatty acid oxidation; occurs in cytosol; has input ATP(4-); has input coenzyme A(4-); has input 2,3,4-saturated fatty acid(1-))
- FAA3 (long-chain fatty acid-CoA ligase FAA3): enables, IDA PMID:8206942; IEA; IBA; RCA (part of fatty acid oxidation; occurs in cytosol; has input ATP(4-); has input coenzyme A(4-); has input 2,3,4-saturated fatty acid(1-))
- FAA4 (long-chain fatty acid-CoA ligase FAA4): enables, IGI with FAA1 PMID:11477098; IMP PMID:11477098; IGI with FAA1 PMID:22633490; IDA PMID:7650027; 3 more
- FAT1 (long-chain fatty acid transporter FAT1): enables, IBA; RCA (part of fatty acid oxidation; occurs in cytosol; has input ATP(4-); has input coenzyme A(4-); has input 2,3,4-saturated fatty acid(1-))
